GO term: prefoldin complex
Species: Homo sapiens
Database: Gene Ontology annotations
Description: A multisubunit chaperone that is capable of delivering unfolded proteins to cytosolic chaperonin, which it acts as a cofactor for. In humans, the complex is a heterohexamer of two PFD-alpha and four PFD-beta type subunits. In Saccharomyces cerevisiae, it also acts in the nucleus to regulate the rate of elongation by RNA polymerase II via a direct effect on histone dynamics.
Identifier: GO:0016272
Parent terms: is a protein-containing complex
Aspect: cellular component
Evidence codes: IBA biological aspect of ancestor; IDA direct assay; IEA electronic annotation; NAS non-traceable author statement

Genes annotated directly (7):
- PFDN4 (prefoldin subunit 4): part of, IDA PMID:23614719; IDA PMID:30955883; NAS PMID:32699605; IEA; 1 more
- PFDN5 (prefoldin subunit 5): part of, IDA PMID:23614719; IDA PMID:30955883; NAS PMID:32699605; IEA; 1 more
- PDRG1 (p53 and DNA damage regulated 1): part of, IEA
- PFDN1 (prefoldin subunit 1): part of, IDA PMID:23614719; IDA PMID:30955883; NAS PMID:32699605; IEA
- VBP1 (VHL binding protein 1): part of, IDA PMID:23614719; IDA PMID:30955883; NAS PMID:32699605; IEA; 1 more
- PFDN2 (prefoldin subunit 2): part of, IDA PMID:23614719; IDA PMID:30955883; NAS PMID:32699605; NAS PMID:9630229; 2 more
- PFDN6 (prefoldin subunit 6): part of, IDA PMID:23614719; IDA PMID:30955883; NAS PMID:32699605; IDA PMID:9630229; 2 more
